Pathway: PLC beta mediated events
Species: Rattus norvegicus
Database: Reactome, Enrichment Map gene sets
Identifier: 10184227
Note: members projected from human orthologs

Genes (36):
- Adcy4 (adenylate cyclase 4)
- Prkcg (protein kinase C, gamma)
- Prkar2a (protein kinase cAMP-dependent type II regulatory subunit alpha)
- Prkcd (protein kinase C, delta)
- Calm3 (calmodulin 3)
- Adcy2 (adenylate cyclase 2)
- Grk2 (G protein-coupled receptor kinase 2)
- Prkar2b (protein kinase cAMP-dependent type II regulatory subunit beta)
- Pla2g4a (phospholipase A2 group 4A)
- Prkaca (protein kinase cAMP-activated catalytic subunit alpha)
- Prkar1a (protein kinase cAMP-dependent type I regulatory subunit alpha)
- Adcy3 (adenylate cyclase 3)
- Prkca (protein kinase C, alpha)
- Camkk1 (calcium/calmodulin-dependent protein kinase kinase 1)
- Gna11 (G protein subunit alpha 11)
- Pde1b (phosphodiesterase 1B)
- Adcy6 (adenylate cyclase 6)
- Pde1c (phosphodiesterase 1C)
- Plcb1 (phospholipase C beta 1)
- Adcy1 (adenylate cyclase 1)
- Prkacb (protein kinase cAMP-activated catalytic subunit beta)
- Adcy9 (adenylate cyclase 9)
- Gnaq (G protein subunit alpha q)
- Adcy5 (adenylate cyclase 5)
- Pde1a (phosphodiesterase 1A)
- Plcb2 (phospholipase C, beta 2)
- Gna14 (G protein subunit alpha 14)
- Plcb4 (phospholipase C, beta 4)
- Gna15 (G protein subunit alpha 15)
- Camkk2 (calcium/calmodulin-dependent protein kinase kinase 2)
- Mapk1 (mitogen activated protein kinase 1)
- Camk4 (calcium/calmodulin-dependent protein kinase IV)
- Adcy7 (adenylate cyclase 7)
- Plcb3 (phospholipase C beta 3)
- Adcy8 (adenylate cyclase 8)
- Prkar1b (protein kinase cAMP-dependent type I regulatory subunit beta)
